Organism: Gallus gallus
Source: Gene Ontology annotations
Aspect: biological process
Evidence codes: IEA electronic annotation; ISS sequence or structural similarity

Genes annotated directly (2):
- DDI2 (DNA damage inducible 1 homolog 2): involved in, IEA
- RTFDC1 (replication termination factor 2 domain containing 1): involved in, IEA; ISS

GO term: regulation of DNA stability
Any process that modulates the stability of DNA.
Identifier: GO:0097752
Parent terms: is a regulation of biological quality
